# gap junction (GO:0005921)

Organism: Homo sapiens
Source: miEAA, GO Annotations indirect mature

microRNAs (123):
hsa-miR-6512-3p, hsa-miR-193b-3p, hsa-miR-377-5p, hsa-miR-548h-3p, hsa-miR-1-3p, hsa-miR-548z, hsa-miR-5704, hsa-miR-548bb-3p, hsa-miR-651-5p, hsa-miR-1228-3p, hsa-miR-4793-3p, hsa-miR-4731-3p, hsa-miR-582-5p, hsa-miR-26b-5p, hsa-miR-548ae-3p, hsa-miR-155-5p, hsa-miR-150-5p, hsa-miR-5571-5p, hsa-miR-5089-5p, hsa-miR-6842-3p, hsa-miR-5582-3p, hsa-miR-548d-3p, hsa-miR-105-5p, hsa-miR-6760-5p, hsa-miR-6727-3p,
hsa-miR-221-3p, hsa-miR-4799-5p, hsa-miR-4524b-3p, hsa-miR-6814-5p, hsa-miR-595, hsa-miR-1295a, hsa-miR-4768-3p, hsa-miR-17-5p, hsa-miR-6776-5p, hsa-miR-455-3p, hsa-miR-619-5p, hsa-miR-6504-3p, hsa-miR-218-5p, hsa-miR-23a-3p, hsa-miR-194-5p, hsa-miR-1273c, hsa-miR-4279, hsa-miR-648, hsa-miR-6888-5p, hsa-miR-324-3p, hsa-miR-107, hsa-miR-379-3p, hsa-miR-411-3p, hsa-miR-222-3p, hsa-miR-4266,
hsa-miR-5700, hsa-miR-548ac, hsa-miR-3652, hsa-miR-200a-3p, hsa-miR-34c-5p, hsa-miR-206, hsa-miR-548aq-3p, hsa-miR-4505, hsa-miR-508-5p, hsa-miR-548aj-3p, hsa-miR-6720-5p, hsa-miR-6516-5p, hsa-miR-6736-5p, hsa-miR-6840-3p, hsa-miR-766-3p, hsa-miR-4701-3p, hsa-miR-671-3p, hsa-miR-381-3p, hsa-miR-6742-3p, hsa-miR-498-5p, hsa-miR-130a-3p, hsa-miR-889-5p, hsa-miR-186-5p, hsa-miR-5589-5p, hsa-miR-383-3p,
hsa-miR-23b-5p, hsa-miR-4695-5p, hsa-miR-636, hsa-miR-4537, hsa-miR-4801, hsa-miR-5787, hsa-miR-23b-3p, hsa-miR-1976, hsa-miR-20a-5p, hsa-miR-5697, hsa-miR-6506-5p, hsa-miR-23a-5p, hsa-miR-4722-5p, hsa-miR-665, hsa-miR-6747-3p, hsa-miR-658, hsa-miR-101-3p, hsa-miR-562, hsa-miR-1262, hsa-miR-342-3p, hsa-miR-7703, hsa-miR-25-5p, hsa-miR-548c-3p, hsa-miR-4430, hsa-miR-212-5p,
hsa-miR-6499-3p, hsa-miR-4714-3p, hsa-miR-615-3p, hsa-miR-630, hsa-miR-6788-3p, hsa-let-7b-5p, hsa-miR-1245b-5p, hsa-miR-548am-3p, hsa-miR-3142, hsa-miR-548x-3p, hsa-miR-548ah-3p, hsa-miR-1298-5p, hsa-miR-346, hsa-miR-103a-3p, hsa-miR-7-5p, hsa-miR-212-3p, hsa-miR-6086, hsa-miR-802, hsa-miR-5708, hsa-miR-4293, hsa-miR-335-5p, hsa-miR-4722-3p, hsa-miR-548j-3p
